Set: NCI-H441
Species: Homo sapiens
Database: Harmonizome dataset GDSC Cell Line Gene Expression Profiles
Set type: cell line
Association: gene-cell line associations by differential expression of gene across cell lines
Measurement: gene expression by microarray

High expression (154):
HMGCL, CCNJL, FAM89B, WSB1, KCNQ3, CPD, SELP, ADGRF1, TMEM53, WARS1, TRAF4, CYB5A, SFTPB, RAB1A, HOXD1, ATP2A2, PLAC1, SPTB, LPP, STK16, SRPX2, FLOT2, ZNF212, RELA, POLDIP2,
TMC5, SERTAD2, GALNT6, FSCN2, MBD4, GORASP2, KDR, LTBP3, BLTP2, MGAT1, ERAL1, TREM1, TMEM156, FUCA1, FUT2, ACAD8, GALNT11, SUPT6H, MRPL49, KIAA0319L, DRC4, FASTK, RAB3GAP1, EPHX3, RPGRIP1,
GALNT7, WASL, ACTR3, RALY, AQP4, B4GALT1, TXNRD3, GFPT1, ADGRF5, PPP1R12B, EHBP1L1, TDRD1, TOP1, IFT20, APRT, PPP1R14B, ALCAM, KLHL24, HCG4B, CRYBB3, ACP6, OAZ3, CSNK1A1, BTC, MTMR3,
DNM3, RPL23AP7, MVP, GGNBP2, ZNF282, DIDO1, XYLT2, CEBPD, DLG3, ASNS, LRP10, NKX2-1, ZFAND3, USP22, TOLLIP, MAPK13, NR1I3, CTNNA1, POLB, TNFRSF1A, GP1BB, FOXK2, FBXO34, PRSS8, SNX6,
ABCA4, ATP10A, USP25, TRIM8, AKAP6, KLHL27, CEP68, AGO1, TCN1, LPCAT1, AP1S1, DNAL4, RAB6A, ITGAV, IL13RA1, PHC2, TMEM127, C4BPB, TRADD, CHMP1A, MUC1, ST3GAL5, GJD2, CAMTA2, SEMA4F,
RAB2A, APLP2, PPP1R9A, DUSP6, PSAP, NOS3, FUT6, CASP6, MCCC1, VPS37B, RNASE1, CYP2B7P, EXPH5, LRP5, CTBP2, SIPA1, RSF1, SCNN1A, LRP6, BRAF, LYPLA1, FGL1, FIS1, PON1, SDC1,
SHPK, MXI1, KCNS3, IFT38

Low expression (160):
SCAF11, TNRC6B, TIMM23, RIPOR1, PCNA, HAUS6, SNRPB, NAP1L2, TBC1D1, CNTN1, TWF1, TACC1, FASTKD5, RABGEF1, SETX, IDH3B, DTNA, SIRPA, CLCN5, RFC3, RPH3A, PECR, PANK3, SYNC, NDUFA13,
PDHX, CSF1, HINT1, CLCC1, DR1, STXBP6, PRPF38B, YWHAH, ZCCHC10, PSMF1, RBM26, MMP16, COQ7, FGFR2, IFIT1, PEG3, RAPGEF6, CHST7, CCNK, COL5A1, IFIT3, HCCS, CENPN, COL4A1, CKS2,
ARHGAP11A, SEMA6D, CKAP2, CUBN, ENPP2, FMOD, PRRG1, STK4, GATM, APOO, STAT5A, GLA, CYCS, ASPM, KLK2, SGPP1, RP2, SCML2, GFPT2, NHLH1, PWWP2A, POMT2, HOXB9, VDAC1, STAT5B,
NEFL, CKAP5, RUSC2, SPC25, CHCHD2, LILRB2, FOXD1, COL8A1, CLEC16A, MRPL34, APOH, ATP5IF1, CACNB2, FKBP1B, SYNGR3, MDH1, RNF114, COL9A2, TNFRSF13B, ITPR2, PER3, ZMIZ1, SLC16A1, PLCH2, VPS13A,
COXFA4, HHEX, PSMB7, LHFPL6, PLEK, PHLDB1, DKFZP564C152, IFNA7, NCBP1, POLR3F, TMSB15A, DES, SLN, ATP10B, IDI1, LSM14A, VAV3, STC1, GAL3ST4, PRB4, AURKA, PHGDH, SARNP, OR12D2, IMPA1,
PXMP2, ASAP1, CSPG5, SNAPC3, CEP192, TTC17, ZBTB7A, CDK2, EXO1, UGT2A3, CPVL, CDC25C, CD300C, LIME1, CWF19L1, CPA4, PDHA1, KDM4D, MLLT10, IGFBP6, LMO2, MAPK8IP1, UQCRQ, EIF1B, CHPT1,
BET1L, SEC13, TYMS, CNTRL, PSMA5, ADCY6, GABRG2, H2AZ2, AQP1, PSMA4
